# Glycolysis and Gluconeogenesis

Organism: Mus musculus
Source: miEAA, miRPathDB WikiPathways mature

microRNAs (5):
mmu-miR-127-3p, mmu-miR-384-3p, mmu-miR-449a-3p, mmu-miR-582-3p, mmu-miR-7001-3p
